Organism: Saccharomyces cerevisiae S288C
Source: Gene Ontology annotations
Aspect: molecular function
Evidence codes: IBA biological aspect of ancestor; IDA direct assay; IEA electronic annotation

Genes annotated directly (1):
- KRE5 (Kre5p): enables, IDA PMID:9611196; IEA; IBA

GO term: UDP-glucose:glycoprotein glucosyltransferase activity
Catalysis of the addition of UDP-glucose on to asparagine-linked (N-linked) oligosaccharides of the form Man7-9GlcNAc2 on incorrectly folded glycoproteins.
Identifier: GO:0003980
Synonyms: UGGT activity
Parent terms: is a UDP-glucosyltransferase activity
